Life stage: 408 min post first-cleavage Ce
Species: Caenorhabditis elegans
Database: WormBase development annotations
Description: The time period encompassing the 408th minute post first cleavage at 20 Centigrade with respect to Sulston's lineage tree.
Identifier: WBls:0000519
Parent terms: is a occurrent; is a C. elegans life stage occurring during comma embryo; part of comma embryo Ce

Genes expressed at this stage: WBPaper00040986 (56):
ceh-21, elt-6, nhr-25, nhr-69, ceh-16, nhr-68, ceh-6, ceh-43, pha-4, sdz-28, F21D5.9, dhhc-10, cdc-5L, pgp-3, ttx-3, swsn-7, myrf-2, mnm-2, nfyb-1, nhr-49, ceh-41, R144.3, moe-3, gadr-1, zip-8,
saeg-2, ges-1, eor-1, mab-5, egl-27, ama-1, cep-1, elt-1, C50F7.5, nhr-23, sup-37, lsy-27, tps-2, tbx-8, cnd-1, pal-1, rbm-26, lin-26, madf-10, fkh-4, unc-130, nhr-171, lin-39, rad-54.L2, alr-1,
glp-1, dsl-1, egl-5, attf-4, die-1, C25D7.10
